# Osteocyte, Bone marrow

Organism: Homo sapiens
Source: CellMarker 2.0
Tissue: Bone marrow
Condition: normal

Marker genes (4):
- ALPL (alkaline phosphatase, biomineralization associated): experiment (PMID 34551771)
- BGLAP (bone gamma-carboxyglutamate protein): experiment (PMID 34551771)
- PHEX (phosphate regulating endopeptidase X-linked): experiment (PMID 34551771)
- SPP1 (secreted phosphoprotein 1): experiment (PMID 34551771)

Cell Ontology: CL:0000137
Papers: Genetic profiling of human bone marrow and adipose tissue-derived mesenchymal stem cells reveals differences in osteogenic signaling mediated by graphene. Journal of nanobiotechnology 2021 (PMID 34551771)
